# phosphatidylinositol biosynthetic process

Organism: Canis lupus familiaris
Source: Gene Ontology annotations
Aspect: biological process
Evidence codes: IBA biological aspect of ancestor; IEA electronic annotation

The chemical reactions and pathways resulting in the formation of phosphatidylinositol, any glycophospholipid in which the sn-glycerol 3-phosphate residue is esterified to the 1-hydroxyl group of 1D-myo-inositol.

Genes annotated directly (4):
- IMPA1 (inositol monophosphatase 1): involved in, IBA; IEA
- CDIPT (CDP-diacylglycerol--inositol 3-phosphatidyltransferase): involved in, IBA; IEA
- MBOAT7 (membrane bound O-acyltransferase domain containing 7): involved in, IBA; IEA
- VAC14 (VAC14 component of PIKFYVE complex): involved in, IEA; IBA

Genes annotated directly: involved in, IEA (5):
DGKE CDS1 MTMR4 MTMR3 PLCG2

Identifier: GO:0006661
Synonyms: phosphatidylinositol anabolism; phosphatidylinositol biosynthesis; phosphatidylinositol formation; phosphatidylinositol synthesis; phosphoinositide biosynthesis; phosphoinositide biosynthetic process
Parent terms: is a glycerophospholipid biosynthetic process; is a phosphatidylinositol metabolic process
